Organism: Canis lupus familiaris
Source: Gene Ontology annotations
Aspect: biological process
Evidence codes: IEA electronic annotation

Genes annotated directly: involved in, IEA (7):
IL36RN, HMGB2, IL1RN, IL38, HMGB1, IL36G, IL36B

Further genes annotated to more specific terms (7):
CD6 ELANE FCGR1A FCGR2B LOC100685620 LOC478984 TNF

GO term: inflammatory response to antigenic stimulus
An inflammatory response to an antigenic stimulus, which can be include any number of T cell or B cell epitopes.
Identifier: GO:0002437
Parent terms: is a inflammatory response; is a immune response
Child terms with annotated genes: acute inflammatory response to antigenic stimulus (6); chronic inflammatory response to antigenic stimulus (1)
